Gene list: Esculetin CTD 00000358
Species: Homo sapiens
Database: Enrichr library DSigDB
Set type: genes related to a drug: targets, kinase assay hits, perturbation signatures and literature links
Resource: http://tanlab.ucdenver.edu/DSigDB/DSigDBv1.0/

Genes (41):
DRD1, TNFRSF10A, GAA, MAPK8, BAX, ALPI, CBFB, BCL2L1, MBD2, TDP1, TP53, MAPK1, POLK, FASLG, GFER, GNAO1, CYCS, FAS, RGS8, CASP3, COMT, NOD2, MAPK9, CHRM5, ERAP1,
RUNX1, UGT2B15, UHRF1, HSD17B10, NQO1, RIPK2, PSIP1, DLD, MAPK14, CASP8, NFE2L2, PRMT1, BID, HIF1A, ERAP2, MAPK3
